Golgi to plasma membrane protein transport (GO:0043001)
Caenorhabditis elegans, WormEnrichr library GO Biological Process AutoRIF

Set type: genes linked to the term through PubMed papers that mention both

Genes (69):
ain-1, ajm-1, alg-1, cccp-1, cdc-42, che-14, crp-1, dkf-1, dma-1, dpy-23, exoc-8, gck-1, gcy-9, glp-1, glr-1, hid-1, hpo-30, ifb-2, ipla-1, kri-1, lin-10, lin-12, maa-1, mig-14, mrck-1,
mtm-6, mtm-9, ncs-4, ncs-5, ncs-7, nhx-2, par-6, pept-1, pkc-3, rab-10, rab-5, rab-6.1, rab-6.2, rei-1, ric-19, rme-1, rme-2, rme-8, rsd-3, samt-1, sec-23, sec-8, sel-2, sel-9, shl-1,
snx-1, snx-3, spe-10, sqv-1, sqv-3, sqv-7, srf-3, tgn-38, toca-1, toca-2, txl-1, unc-101, unc-108, unc-16, unc-46, unc-47, vps-35, vps-52, wve-1
